Organism: Sus scrofa
Source: Gene Ontology annotations
Aspect: biological process
Evidence codes: IEA electronic annotation

Genes annotated directly (2):
- CDH2 (cadherin 2): involved in, IEA
- NLGN1 (neuroligin 1): involved in, IEA

GO term: positive regulation of synaptic vesicle clustering
Any process that activates or increases the frequency, rate or extent of synaptic vesicle clustering.
Identifier: GO:2000809
Parent terms: is a positive regulation of transport; is a regulation of synaptic vesicle clustering
Regulates: positively regulates synaptic vesicle clustering
